microRNA set: glyoxylate oxidase activity (GO:0047969)
Species: Mus musculus
Database: miEAA, GO Annotations indirect mature

microRNAs (6):
- mmu-miR-129-5p
- mmu-miR-1958
- mmu-miR-369-3p
- mmu-miR-374c-5p
- mmu-miR-511-5p
- mmu-miR-712-5p
